Curated Gene Ontology annotations of one organism
Evidence codes: IDA direct assay; ISS sequence or structural similarity

ribonucleoside triphosphate phosphatase activity (molecular function, GO:0017111)
- P04936 (Genome polyprotein): enables, ISS

positive stranded viral RNA replication (biological process, GO:0039690)
- P04936: involved in, ISS

symbiont-mediated activation of host autophagy (biological process, GO:0039520)
- P04936: involved in, IDA PMID:21752910

symbiont-mediated suppression of host mRNA export from nucleus (biological process, GO:0039522)
- P04936: involved in, ISS

symbiont-mediated suppression of host translation initiation (biological process, GO:0039606)
- P04936: involved in, IDA PMID:8970966

host cell cytoplasm (cellular component, GO:0030430)
- P04936: located in, ISS

host cell nucleus (cellular component, GO:0042025)
- P04936: located in, ISS

Organism: rhinovirus A2
